pulmonary
Homo sapiens, Harmonizome dataset Phosphosite Textmining Biological Term Annotations

Set type: biological term
Association: protein-biological term associations by occurrence of biological term in abstracts of publications describing phosphosite on protein
Measurement: association by text-mining

Genes (71):
ACADVL ADRB2 AKT1 ARHGDIA ATF2 ATM ATP1A1 BIRC5 CALD1 CAMK2A CAV2 CDK2 CDKN1B CFL1 CREB1 CTNNB1 CTTN EIF2B5 EZR FLNA FOXO1 FYN GOLGA2 GSK3A GSK3B
H2AX H3C1 IL33R IRS1 KCNK2 KCNK3 KCNMA1 KRT8 LIMK1 LIMK2 MAPK1 MAPK3 MARCKS MSN MTOR MYL12B MYL9 NCF1 NKX2-1 NOS3 PEA15 PECAM1 PLN PPP1R12A PPP1R14A
PRDX6 PRKCD PRKCI PRKCZ PTK2 PTPN11 PXN RDX RELA RHOA RPS6 RPS6KB1 RYR2 SMAD3 SRC SRF TGFBR2 TP53 TRAF3IP2 VASP YES1
